Organism: Gallus gallus
Source: Gene Ontology annotations
Aspect: molecular function
Evidence codes: IEA electronic annotation

Genes annotated directly (1):
- PTH: enables, IEA

GO term: type 1 parathyroid hormone receptor binding
Binding to a type 1 parathyroid hormone receptor.
Identifier: GO:0031857
Parent terms: is a parathyroid hormone receptor binding
